# MEHMO syndrome

Organism: Homo sapiens
Source: Rat Genome Database disease ontology annotations
Evidence codes: EXP inferred from experiment; IAGP association of genotype and phenotype

A syndromic X-linked intellectual disability characterized by severe intellectual deficit, epilepsy, microcephaly, hypogenitalism and obesity with variable occurrence of growth delay and diabetes that has material basis in hemizygous mutation in the EIF2S3 gene on chromosome Xp22.

Genes annotated directly (1):
- EIF2S3 (eukaryotic translation initiation factor 2 subunit gamma): EXP from CTD; IAGP from ClinVar; IAGP from OMIM; 2 more

Identifier: DOID:0060801
Synonyms: Borck type of X-linked syndromic mental retardation; EIF2S3-RELATED CONDITION; MEHMO; mental retardation, epileptic seizures, hypogonadism and hypogenitalism, microcephaly, and obesity; MRXS20; MRXS25
Parent terms: is a syndromic X-linked intellectual disability; is a X-linked recessive disease; is a microcephaly; is a epilepsy; is a hypogonadism; is a syndrome; is a obesity
